Organism: Homo sapiens
Source: DisGeNET, curated associations
Class: Finding

Associated genes (10):
- EIF4A3 (eukaryotic translation initiation factor 4A3): score 0.40; GENOMICS_ENGLAND; 1 papers
- AMMECR1 (AMMECR nuclear protein 1): score 0.40; GENOMICS_ENGLAND; 1 papers
- FBXL3 (F-box and leucine rich repeat protein 3): score 0.40; GENOMICS_ENGLAND; 1 papers
- PUS7 (pseudouridine synthase 7): score 0.40; GENOMICS_ENGLAND; 1 papers
- RSPH4A (radial spoke head component 4A): score 0.40; GENOMICS_ENGLAND; 1 papers
- IGFALS (insulin like growth factor binding protein acid labile subunit): score 0.30; GENOMICS_ENGLAND; 1 papers
- SLC2A2 (solute carrier family 2 member 2): score 0.30; GENOMICS_ENGLAND; 1 papers
- IQSEC1 (IQ motif and Sec7 domain ArfGEF 1): score 0.30; GENOMICS_ENGLAND; 1 papers
- KDM3B (lysine demethylase 3B): score 0.30; GENOMICS_ENGLAND; 1 papers
- SLC10A7 (solute carrier family 10 member 7): score 0.30; GENOMICS_ENGLAND; 1 papers

Disease: Short Stature, CTCAE
UMLS: C2919142
